Organism: Homo sapiens
Source: Human Phenotype Ontology gene annotations

Genes with this phenotype in their diseases (150):
- HMGCR (3-hydroxy-3-methylglutaryl-CoA reductase): muscular dystrophy, limb-girdle, autosomal recessive 28 (OMIM:620375, 5/8)
- RRP12 (ribosomal RNA processing 12 homolog): Idiopathic Basal Ganglia Calcification 11 (OMIM:621452, 2/2)
- EPRS1 (glutamyl-prolyl-tRNA synthetase 1): leukodystrophy, hypomyelinating, 15 (OMIM:617951, 1/4)
- SDHAF1 (succinate dehydrogenase complex assembly factor 1): Isolated succinate-CoQ reductase deficiency (ORPHA:3208, very rare)
- VAPB (VAMP associated protein B and C): Autosomal dominant adult-onset proximal spinal muscular atrophy (ORPHA:209335, frequent); amyotrophic lateral sclerosis type 8 (OMIM:608627, 5/16); autosomal dominant adult-onset proximal spinal muscular atrophy (OMIM:182980, 1/8)
- PEX16 (peroxisomal biogenesis factor 16): peroxisome biogenesis disorder 8B (OMIM:614877, 2/4)
- HNRNPA2B1 (heterogeneous nuclear ribonucleoprotein A2/B1): oculopharyngeal muscular dystrophy 2 (OMIM:620460, 1/1)
- SELENON (selenoprotein N): rigid spine muscular dystrophy 1 (OMIM:602771, 1/17)
- SMC1A (structural maintenance of chromosomes 1A): Atypical Rett syndrome (ORPHA:3095, frequent)
- FDXR (ferredoxin reductase): multiple mitochondrial dysfunctions syndrome 9B (OMIM:620887, 1/1)
- SDHB (succinate dehydrogenase complex iron sulfur subunit B): Isolated succinate-CoQ reductase deficiency (ORPHA:3208, very rare)
- EIF2B5 (eukaryotic translation initiation factor 2B subunit epsilon): leukoencephalopathy with vanishing white matter 5 (OMIM:620315, 1/4)
- JAG2 (jagged canonical Notch ligand 2): muscular dystrophy, limb-girdle, autosomal recessive 27 (OMIM:619566, 8/23)
- CRPPA (CDP-L-ribitol pyrophosphorylase A): autosomal recessive limb-girdle muscular dystrophy type 2U (OMIM:616052, 3/4); ISPD-related limb-girdle muscular dystrophy R20 (ORPHA:352479, occasional)
- SBF1 (SET binding factor 1): Charcot-Marie-Tooth disease type 4B3 (OMIM:615284, 2/3)
- UCHL1 (ubiquitin C-terminal hydrolase L1): early-onset progressive neurodegeneration-blindness-ataxia-spasticity syndrome (OMIM:615491, 6/6)
- CLN3 (CLN3 lysosomal/endosomal transmembrane protein, battenin): neuronal ceroid lipofuscinosis 3 (OMIM:204200, 1/1)
- ABCD3 (ATP binding cassette subfamily D member 3): Oculopharyngodistal myopathy (ORPHA:98897, occasional)
- GMPPB (GDP-mannose pyrophosphorylase B): Congenital muscular dystrophy with intellectual disability (ORPHA:370968, occasional)
- COQ4 (coenzyme Q4): Spastic Ataxia 10, Autosomal Recessive (OMIM:620666, 1/1); neonatal encephalomyopathy-cardiomyopathy-respiratory distress syndrome (OMIM:616276, 1/5)
- PEX11B (peroxisomal biogenesis factor 11 beta): peroxisome biogenesis disorder 14B (OMIM:614920, 1/1)
- MTMR14 (myotubularin related protein 14): autosomal dominant centronuclear myopathy (OMIM:160150, 1/4)
- SCO2 (synthesis of cytochrome C oxidase 2): cardioencephalomyopathy, fatal infantile, due to cytochrome c oxidase deficiency 1 (OMIM:604377, 1/2)
- PRX (periaxin): Charcot-Marie-Tooth disease type 4F (OMIM:614895, 1/8)
- SMN2 (survival of motor neuron 2, centromeric): spinal muscular atrophy, type III (OMIM:253400, 1/2)
- MPV17 (mitochondrial inner membrane protein MPV17): mitochondrial DNA depletion syndrome 6 (hepatocerebral type) (OMIM:256810, 2/6)
- HMBS (hydroxymethylbilane synthase): LEUKOENCEPHALOPATHY, PORPHYRIA-RELATED (OMIM:620711, 2/2)
- DYSF (dysferlin): autosomal recessive limb-girdle muscular dystrophy type 2B (OMIM:253601, 6/7); distal myopathy with anterior tibial onset (OMIM:606768); Miyoshi myopathy (ORPHA:45448, occasional)
- NUP54 (nucleoporin 54): dystonia 37, early-onset, with striatal lesions (OMIM:620427, 3/3); Familial infantile bilateral striatal necrosis (ORPHA:225154, occasional)
- GDAP1 (ganglioside induced differentiation associated protein 1): Autosomal recessive Charcot-Marie-Tooth disease with hoarseness (ORPHA:101097, frequent)
- CLN5 (CLN5 lysosomal BMP synthase): neuronal ceroid lipofuscinosis 5 (OMIM:256731, 2/2)
- CRAT (carnitine O-acetyltransferase): neurodegeneration with brain iron accumulation 8 (OMIM:617917, 1/1)
- PRKN (parkin RBR E3 ubiquitin protein ligase): autosomal recessive juvenile Parkinson disease 2 (OMIM:600116, 1/3)
- ERBB4 (erb-b2 receptor tyrosine kinase 4): amyotrophic lateral sclerosis type 19 (OMIM:615515, 6/6)
- DMD (dystrophin): Duchenne muscular dystrophy (OMIM:310200, 1/1)
- HNRNPA1 (heterogeneous nuclear ribonucleoprotein A1): inclusion body myopathy with early-onset Paget disease with or without frontotemporal dementia 3 (OMIM:615424, 3/5)
- HYCC1 (hyccin PI4KA lipid kinase complex subunit 1): leukodystrophy, hypomyelinating, 5 (OMIM:610532, 5/10)
- LDB3 (LIM domain binding 3): Late-onset distal myopathy, Markesbery-Griggs type (ORPHA:98912)
- RRM1 (ribonucleotide reductase catalytic subunit M1): progressive external ophthalmoplegia with mitochondrial dna deletions, autosomal recessive 6 (OMIM:620647, 2/5)
- ACTB (actin beta): developmental malformations-deafness-dystonia syndrome (OMIM:607371, 2/2)
- MAPT (microtubule associated protein tau): Progressive supranuclear palsy-pure akinesia with gait freezing syndrome (ORPHA:240094, occasional)
- SNUPN (snurportin 1): muscular dystrophy, limb-girdle, autosomal recessive 29 (OMIM:620793, 14/23)
- NDUFA6 (NADH:ubiquinone oxidoreductase subunit A6): mitochondrial complex I deficiency, nuclear type 33 (OMIM:618253, 1/4)
- LARGE1 (LARGE xylosyl- and glucuronyltransferase 1): Congenital muscular dystrophy with intellectual disability (ORPHA:370968, occasional)
- KLHL9 (kelch like family member 9): KLHL9-related early-onset distal myopathy (ORPHA:399081, very rare)
- MECP2 (methyl-CpG binding protein 2): Atypical Rett syndrome (ORPHA:3095, frequent)
- VPS13C (vacuolar protein sorting 13 homolog C): autosomal recessive early-onset Parkinson disease 23 (OMIM:616840, 3/3)
- TUBA4A (tubulin alpha 4a): spastic ataxia 11, autosomal dominant (OMIM:621226, 1/12)
- TWNK (twinkle mtDNA helicase): mitochondrial DNA depletion syndrome 7 (hepatocerebral type) (OMIM:271245, 2/2)
- TRIM32 (tripartite motif containing 32): autosomal recessive limb-girdle muscular dystrophy type 2H (OMIM:254110, 1/2)
- ADAM22 (ADAM metallopeptidase domain 22): developmental and epileptic encephalopathy, 61 (OMIM:617933, 1/1)
- MARS2 (methionyl-tRNA synthetase 2, mitochondrial): spastic ataxia 3 (OMIM:611390, 21/54)
- EXT2 (exostosin glycosyltransferase 2): seizures-scoliosis-macrocephaly syndrome (OMIM:616682, 1/4)
- SDHA (succinate dehydrogenase complex flavoprotein subunit A): Isolated succinate-CoQ reductase deficiency (ORPHA:3208, very rare)
- FKRP (fukutin related protein): Congenital muscular dystrophy with intellectual disability (ORPHA:370968, occasional)
- CAPRIN1 (cell cycle associated protein 1): neurodegeneration, childhood-onset, with cerebellar ataxia and cognitive decline (OMIM:620636, 1/1)
- RILPL1 (Rab interacting lysosomal protein like 1): Oculopharyngodistal myopathy (ORPHA:98897, occasional)
- APTX (aprataxin): coenzyme Q10 deficiency, primary, 1 (OMIM:607426, 1/1); ataxia, early-onset, with oculomotor apraxia and hypoalbuminemia (OMIM:208920, 11/14)
- GABBR2 (gamma-aminobutyric acid type B receptor subunit 2): Atypical Rett syndrome (ORPHA:3095, frequent)
- GALC (galactosylceramidase): Late-infantile/juvenile Krabbe disease (ORPHA:206443, frequent)
- PEX1 (peroxisomal biogenesis factor 1): peroxisome biogenesis disorder 1A (Zellweger) (OMIM:214100, 1/2)
- FHL1 (four and a half LIM domains 1): myopathy, reducing body, X-linked, early-onset, severe (OMIM:300717, 2/2)
- HK1 (hexokinase 1): Charcot-Marie-Tooth disease type 4G (ORPHA:99953, occasional)
- NFU1 (NFU1 iron-sulfur cluster scaffold): hereditary spastic paraplegia 93 (OMIM:620938, 1/1)
- SGCG (sarcoglycan gamma): autosomal recessive limb-girdle muscular dystrophy type 2C (OMIM:253700, 20/20)
- GNPTAB (N-acetylglucosamine-1-phosphate transferase subunits alpha and beta): Mucolipidosis type III alpha/beta (ORPHA:423461, occasional)
- GPRC5B (G protein-coupled receptor class C group 5 member B): megalencephalic leukoencephalopathy with subcortical cysts 3 (OMIM:620447, 2/2)
- VCP (valosin containing protein): inclusion body myopathy with Paget disease of bone and frontotemporal dementia type 1 (OMIM:167320, 2/4)
- LYRM7 (LYR motif containing 7): mitochondrial complex III deficiency nuclear type 8 (OMIM:615838, 1/1)
- GIPC1 (GIPC PDZ domain containing family member 1): Oculopharyngodistal myopathy (ORPHA:98897, occasional)
- SLC39A14 (solute carrier family 39 member 14): Dystonia-parkinsonism-hypermanganesemia syndrome (ORPHA:521406, frequent)
- MECR (mitochondrial trans-2-enoyl-CoA reductase): dystonia, childhood-onset, with optic atrophy and basal ganglia abnormalities (OMIM:617282, 1/7)
- NOTCH2NLC (notch 2 N-terminal like C): Oculopharyngodistal myopathy (ORPHA:98897, occasional)
- LRP5 (LDL receptor related protein 5): Osteoporosis-pseudoglioma syndrome (ORPHA:2788, frequent)
- AP4S1 (adaptor related protein complex 4 subunit sigma 1): hereditary spastic paraplegia 52 (OMIM:614067)
- POLR3B (RNA polymerase III subunit B): leukodystrophy, hypomyelinating, 7, with or without oligodontia and/or hypogonadotropic hypogonadism (OMIM:607694, 12/19)
- FA2H (fatty acid 2-hydroxylase): Fatty acid hydroxylase-associated neurodegeneration (ORPHA:329308, frequent)
- ITPR1 (inositol 1,4,5-trisphosphate receptor type 1): spinocerebellar ataxia type 29 (OMIM:117360, 1/1)
- NEU1 (neuraminidase 1): Juvenile sialidosis type 2 (ORPHA:93399, occasional)
- LETM1 (leucine zipper and EF-hand containing transmembrane protein 1): neurodegeneration, childhood-onset, with multisystem involvement due to mitochondrial dysfunction (OMIM:620089, 6/18)
- PLEC (plectin): Plectin-related limb-girdle muscular dystrophy R17 (ORPHA:254361, frequent)
- TFG (trafficking from ER to golgi regulator): hereditary spastic paraplegia 57 (OMIM:615658, 2/2)
- GFM2 (GTP dependent ribosome recycling factor mitochondrial GFM2): Combined oxidative phosphorylation defect type 39 (ORPHA:565624, frequent)
- COQ2 (coenzyme Q2, polyprenyltransferase): coenzyme Q10 deficiency, primary, 1 (OMIM:607426, 1/1)
- ALS2 (alsin Rho guanine nucleotide exchange factor ALS2): juvenile primary lateral sclerosis (OMIM:606353, 2/3)
- GOSR2 (golgi SNAP receptor complex member 2): muscular dystrophy, congenital, with or without seizures (OMIM:620166, 1/2); progressive myoclonic epilepsy type 6 (OMIM:614018, 6/6)
- SPTLC1 (serine palmitoyltransferase long chain base subunit 1): amyotrophic lateral sclerosis 27, juvenile (OMIM:620285, 10/14)
- PSAP (prosaposin): metachromatic leukodystrophy due to saposin B deficiency (OMIM:249900, 1/1)
- VPS16 (VPS16 core subunit of CORVET and HOPS complexes): dystonia 30 (OMIM:619291, 3/19)
- RNASEH1 (ribonuclease H1): Adult-onset chronic progressive external ophthalmoplegia with mitochondrial myopathy (ORPHA:329336, occasional); progressive external ophthalmoplegia with mitochondrial DNA deletions, autosomal recessive 2 (OMIM:616479, 1/4)
- POLR1A (RNA polymerase I subunit A): leukodystrophy, hypomyelinating, 27 (OMIM:620675, 1/1)
- DES (desmin): Desminopathy (ORPHA:98909, frequent)
- EIF2B3 (eukaryotic translation initiation factor 2B subunit gamma): leukoencephalopathy with vanishing white matter 3 (OMIM:620313, 4/5)
- CLN8 (CLN8 transmembrane ER and ERGIC protein): neuronal ceroid lipofuscinosis 8 (OMIM:600143, 3/3)
- POMT2 (protein O-mannosyltransferase 2): Congenital muscular dystrophy with intellectual disability (ORPHA:370968, occasional)
- FARS2 (phenylalanyl-tRNA synthetase 2, mitochondrial): Autosomal recessive spastic paraplegia type 77 (ORPHA:466722, frequent)
- HSD17B10 (hydroxysteroid 17-beta dehydrogenase 10): HSD10 disease, infantile type (ORPHA:391428, occasional)
- DARS2 (aspartyl-tRNA synthetase 2, mitochondrial): Leukoencephalopathy with brain stem and spinal cord involvement-high lactate syndrome (ORPHA:137898, frequent)
- SPTAN1 (spectrin alpha, non-erythrocytic 1): neuronopathy, distal hereditary motor, autosomal dominant 11 (OMIM:620528, 1/1)
- HINT1 (histidine triad nucleotide binding protein 1): Autosomal recessive axonal neuropathy with neuromyotonia (ORPHA:324442, occasional)
- CHRND (cholinergic receptor nicotinic delta subunit): congenital myasthenic syndrome 3A (OMIM:616321, 1/1)
- MAG (myelin associated glycoprotein): hereditary spastic paraplegia 75 (OMIM:616680, 2/3)
- POLR3A (RNA polymerase III subunit A): leukodystrophy, hypomyelinating, 7, with or without oligodontia and/or hypogonadotropic hypogonadism (OMIM:607694, 12/19)
- CAPN1 (calpain 1): autosomal recessive spastic paraplegia type 76 (OMIM:616907, 3/4)
- DSTYK (dual serine/threonine and tyrosine protein kinase): hereditary spastic paraplegia 23 (OMIM:270750, 3/4)
- VPS13A (vacuolar protein sorting 13 homolog A): Choreoacanthocytosis (ORPHA:2388, occasional)
- ADAR (adenosine deaminase RNA specific): Aicardi-Goutieres syndrome 6 (OMIM:615010); Familial infantile bilateral striatal necrosis (ORPHA:225154, occasional)
- MCM3AP (minichromosome maintenance complex component 3 associated protein): peripheral neuropathy, autosomal recessive, with or without impaired intellectual development (OMIM:618124, 6/8)
- NTNG1 (netrin G1): Atypical Rett syndrome (ORPHA:3095, frequent)
- REPS1 (RALBP1 associated Eps domain containing 1): neurodegeneration with brain iron accumulation 7 (OMIM:617916, 2/2)
- PLP1 (proteolipid protein 1): hereditary spastic paraplegia 2 (OMIM:312920, 5/11)
- SDHD (succinate dehydrogenase complex subunit D): Isolated succinate-CoQ reductase deficiency (ORPHA:3208, very rare)
- FASTKD5 (FASTK mitochondrial RNA regulator 5): (OMIM:621431, 1/1)
- ALDH18A1 (aldehyde dehydrogenase 18 family member A1): Autosomal dominant spastic paraplegia type 9B (ORPHA:447757, frequent)
- RRM2B (ribonucleotide reductase regulatory TP53 inducible subunit M2B): Adult-onset chronic progressive external ophthalmoplegia with mitochondrial myopathy (ORPHA:329336, occasional)
- NUP62 (nucleoporin 62): Familial infantile bilateral striatal necrosis (ORPHA:225154, occasional)
- SIGMAR1 (sigma receptor chaperone 1): amyotrophic lateral sclerosis type 16 (OMIM:614373, 2/6)
- LMNA (lamin A/C): Emery-Dreifuss muscular dystrophy 2, autosomal dominant (OMIM:181350, 4/41); Emery-Dreifuss muscular dystrophy 3, autosomal recessive (OMIM:616516, 1/1); congenital muscular dystrophy due to LMNA mutation (OMIM:613205, 6/15)
- CDKL5 (cyclin dependent kinase like 5): Atypical Rett syndrome (ORPHA:3095, frequent)
- SGCB (sarcoglycan beta): autosomal recessive limb-girdle muscular dystrophy type 2E (OMIM:604286, 7/7)
- DNM2 (dynamin 2): autosomal dominant centronuclear myopathy (OMIM:160150, 1/4)
- C19orf12 (chromosome 19 open reading frame 12): neurodegeneration with brain iron accumulation 4 (OMIM:614298, 8/24); hereditary spastic paraplegia 43 (OMIM:615043, 2/2)
- DNAJB6 (DnaJ heat shock protein family (Hsp40) member B6): autosomal dominant limb-girdle muscular dystrophy type 1D (DNAJB6) (OMIM:603511, 5/9); DNAJB6-related limb-girdle muscular dystrophy D1 (ORPHA:34516, occasional)
- POGLUT1 (protein O-glucosyltransferase 1): autosomal recessive limb-girdle muscular dystrophy type 2R1 (OMIM:617232, 2/4)
- OPTN (optineurin): amyotrophic lateral sclerosis type 12 (OMIM:613435, 2/8)
- PANK2 (pantothenate kinase 2): pantothenate kinase-associated neurodegeneration (OMIM:234200, 5/14)
- SMN1 (survival of motor neuron 1, telomeric): spinal muscular atrophy, type III (OMIM:253400, 1/2)
- MT-ATP6 (mitochondrially encoded ATP synthase 6): Familial infantile bilateral striatal necrosis (ORPHA:225154, occasional)
- ERLIN2 (ER lipid raft associated 2): spastic paraplegia 18a, autosomal dominant (OMIM:620512, 2/5)
- RNU2-2 (RNA, U2 small nuclear 2): developmental and epileptic encephalopathy 119 (OMIM:621304, 1/1)
- VAC14 (VAC14 component of PIKFYVE complex): striatonigral degeneration, childhood-onset (OMIM:617054, 2/2)
- POPDC1 (popeye domain cAMP effector 1): autosomal recessive limb-girdle muscular dystrophy type 2X (OMIM:616812)
- RAB3A (RAB3A, member RAS oncogene family): Spinocerebellar ataxia 52 (OMIM:621535, 3/3)
- KLC4 (kinesin light chain 4): early-childhood-onset neurodegeneration with retinitis pigmentosa, sensorineural hearing loss, and demyelinating peripheral neuropathy (OMIM:621129, 1/1)
- NUTM2B-AS1 (NUTM2B antisense RNA 1): Oculopharyngodistal myopathy (ORPHA:98897, occasional)
- IRF2BPL (interferon regulatory factor 2 binding protein like): neurodevelopmental disorder with regression, abnormal movements, loss of speech, and seizures (OMIM:618088, 6/7)
- POMT1 (protein O-mannosyltransferase 1): Congenital muscular dystrophy with intellectual disability (ORPHA:370968, occasional)
- DNAJC6 (DnaJ heat shock protein family (Hsp40) member C6): juvenile onset Parkinson disease 19A (OMIM:615528, 2/2)
- RNU5B-1 (RNA, U5B small nuclear 1): neurodevelopmental disorder with seizures and joint laxity (OMIM:621302, 1/1)
- MYH7 (myosin heavy chain 7): myopathy, myosin storage, autosomal recessive (OMIM:255160, 1/3)
- CACNA1A (calcium voltage-gated channel subunit alpha1 A): spinocerebellar ataxia type 6 (OMIM:183086, 1/5)
- GGPS1 (geranylgeranyl diphosphate synthase 1): muscular dystrophy, congenital hearing loss, and ovarian insufficiency syndrome (OMIM:619518, 5/11)
- NKX6-2 (NK6 homeobox 2): spastic ataxia 8, autosomal recessive, with hypomyelinating leukodystrophy (OMIM:617560, 5/7)
- EMD (emerin): Emery-Dreifuss muscular dystrophy 1, X-linked (OMIM:310300, 1/1)
- SNCA (synuclein alpha): autosomal dominant Parkinson disease 1 (OMIM:168601, 4/4)
- LRP12 (LDL receptor related protein 12): Oculopharyngodistal myopathy (ORPHA:98897, occasional)
- SAMD9L (sterile alpha motif domain containing 9 like): spinocerebellar ataxia 49 (OMIM:619806, 2/9)
- TGM6 (transglutaminase 6): spinocerebellar ataxia type 35 (OMIM:613908, 8/11)
- PLA2G6 (phospholipase A2 group VI): autosomal recessive Parkinson disease 14 (OMIM:612953, 1/3)
- FOXRED1 (FAD dependent oxidoreductase domain containing 1): mitochondrial complex I deficiency, nuclear type 19 (OMIM:618241, 1/1)

Genes in whose patients this phenotype was looked for and not seen (3):
- BAG3 (BAG cochaperone 3): autosomal dominant distal hereditary motor neuronopathy 15 (OMIM:621094, 0/8)
- ATP5F1B (ATP synthase F1 subunit beta): Dystonia 38, susceptibility to (OMIM:621502, 0/4)
- HSPB8 (heat shock protein family B (small) member 8): myopathy, myofibrillar, 13, with rimmed vacuoles (OMIM:621078, 0/5)

Further genes annotated to more specific terms (5):
- GLRX5 (glutaredoxin 5)
- MYOT (myotilin)
- SLC9A6 (solute carrier family 9 member A6)
- SUCLA2 (succinate-CoA ligase ADP-forming subunit beta)
- TK2 (thymidine kinase 2)

Phenotype: Loss of ambulation
Inability to walk in a person who previous had the ability to walk.
Identifier: HP:0002505
Synonyms: Loss of ability to walk
Parent terms: is a Inability to walk
Child terms with annotated genes: Loss of ability to walk in first decade (2); Loss of ability to walk in early childhood (3)
